# ETHYLESTRENOL

Organism: Homo sapiens
Source: Probes & Drugs

Targets (8):
- ACHE (acetylcholinesterase (Yt blood group)): cellular pActivity 5.19
- AR (androgen receptor): agonist, modulator; biochemical pActivity 7.66; drug target
- CHRM2 (cholinergic receptor muscarinic 2): cellular pActivity 6.76
- CYP2C19 (cytochrome P450 family 2 subfamily C member 19): cellular pActivity 5.89
- ESR1 (estrogen receptor 1): cellular pActivity 6.22
- PGR (progesterone receptor): biochemical pActivity 7.14
- SLC6A2 (solute carrier family 6 member 2): cellular pActivity 5.68
- SLC6A4 (solute carrier family 6 member 4): cellular pActivity 7.23
